# ZNF7 (zinc finger protein 7)

Organism: Homo sapiens
Source: ChEA3 tissue library, pancreas
Content: genes co-expressed with the factor in samples of this tissue

Co-expressed genes (300):
C2orf92 CATSPER2 ZNF713 ZNF814 ZNF383 SCAND2P ZBTB8A GABPB2 ZNF345 ZNF665 RP11-229P13.2 SLC26A8 FCAR FAM227A TMEM266 ZNF169 C3orf62 LRRC57 ELMOD3 TSPAN10 ZNF556 C5AR2 MPV17L DFFB STAG3L2
SEPTIN7P2 SLC71A3P LA16C-431H6.6 AF111168.1 MRPS17P1 CTD-2521M24.4 TSLIG3C ZC3H8 GTF2IRD2 RP11-111M22.2 IGHVII-30-43 RP3-449O17.1 ZNF440 MYCBPAP SLC2A11 ZNF891 USHBP1 ARL17B NRDE2 TCF23 TRIM52 HINFP ZNF283 C8orf44 RP11-252A24.2
RP11-286N22.8 OR7D2 ZNF789 ENOSF1 XPNPEP3 TRMT10B RILPL1 ZNF8 NANOG PCBD2 DUSP28 ZNF791 RP11-644F5.10 CENATAC CLNK CTB-159G17.3 YWHAQP5 ZNF829 ZNF70 ZNF26 NEK5 ZNF101 ABHD1 CEACAM22P ZNF785
SLC35E3 CFAP97D1 AC156455.2 PCDHGA8 GPR82 ZNF527 LINC02210 RP11-44D5.1 ZNF233 LASP1NB TRIM73 AL353898.1 STAG3L3 BORCS8 N4BP2L2 COX19 AC004824.1 AC004824.2 CASP16P USP8 TBC1D8B ZNF793 AC005086.2 FBXW12 MORN3
AC009060.1 DNAAF1 SFXN2 TSEN2 ZNF37BP ZNF716 ARSG SLC9A4 GUSBP2 MRNIP AC004953.1 CTC-281F24.3 LRIG2 TMEM52B XKR9 CYP1A2 WDR73 ADAMTSL3 POLR2J3 BAZ2B CCDC159 ZNF382 ZNF506 HERC2P9 ZNF544
SPATA33 COQ4 NECTIN4-AS1 RAD51D CFLAR MAPKAPK5 MSH5 ODF2L UBE2Q2P1 ANKS3 AC110926.4 NOPCHAP1 AP006285.1 AP006285.2 KIAA1328 BLOC1S6 C1orf167 CCDC200 SMYD4 IL12RB1 CFAP74 RPAP2 AC073065.3 YIPF4 CRX
MYO18A RP11-1264N5.1 AL354822.1 SPRYD4 IZUMO2 GK5 SPN RP11-454F8.2 TMEM116 FBXO22 OPA3 NEK8 CTC-539A10.7 IL40 AP4S1 ZC3H12D EP400P1 ZNF875 PIGL TAF8 INPP5B MROH7 AC073657.1 POU5F2 PAAF1
BCAS4 SPDYE5 AC017081.1 AC017081.3 IDO2 MIPOL1 NUBPL ATP9B RP11-333E13.4 ORC4 ZNF419 SLC52A1 DZANK1 CRYBB2P1 NMNAT1 WNT9B GSG1 AC111200.2 PDE6A AC109486.1 AC141586.5 ZNF587 AGO3 DMAC2L CROCCP3
ZSCAN30 ADGRD2 SPDYE10 AKAP9 PPP5D1P CYP46A1 KCTD19 TRUB2 EFHC1 HERC2P5 STRC AL049794.1 LRRC2 CCDC144BP EFCAB6 ZBTB8B SRGAP1 HERC2P8 RNF115 TYW5 CA5A SPDYE3 ZNF321P FBXO15 RPSAP36
ANKRD36B OPHN1 ZNF16 SAG DHODH AC073333.1 PCDHGA6 RPS6KA5 CCDC57 AL354828.2 SCAI TIMM23B NPFFR1 RP11-468E2.4 DAND5 SIRT5 AC004813.1 ZNF347 CHST12 ZNF500 RNPC3 AL136097.1 POLR2J2 ZNF554 CLN3
SPDYE16 SFT2D2 COLEC12 SPDYE1 ZNF37A MLANA SZT2 GPR155 ZNF611 HTR3B AL365202.1 C5orf63 INTU ECHDC2 FBXW10 CLEC3A SLC25A45 FAM221A KPNA5 NIBAN3 ZBTB3 ZNF529 RSKR AP000347.2 CCDC122
RPLP0P2 DNASE1 TIPE3 RP11-526A4.1 C2orf81 HYKK FAM228B ASTN2 TMEM212 KLHDC4 PHKG2 ZNF557 NKAP ATP1A4 SLFN12L AC093826.1 AL691477.1 FBXL20 TMEM45A PSMG4 ASB18 P2RX7 KCNJ14 TRNAU1AP RPP14
